GO term: L-tryptophan 2,3-dioxygenase activity
Species: Gallus gallus
Database: Gene Ontology annotations
Description: Catalysis of the reaction: L-tryptophan + O2 = N-formyl-L-kynurenine.
Identifier: GO:0004833
Synonyms: indoleamine-pyrrole 2,3-dioxygenase activity; tryptophan 2,3-dioxygenase activity
Parent terms: is a oxidoreductase activity, acting on single donors with incorporation of molecular oxygen, incorporation of two atoms of oxygen
Aspect: molecular function
Evidence codes: IBA biological aspect of ancestor; IEA electronic annotation

Genes annotated directly (2):
- IDO2 (indoleamine 2,3-dioxygenase 2): enables, IBA
- TDO2 (tryptophan 2,3-dioxygenase): enables, IEA
